Organism: Homo sapiens
Source: miEAA, miRWalk Pathways mature

microRNAs (55):
hsa-miR-1-3p, hsa-miR-766-3p, hsa-miR-128-3p, hsa-miR-320a-3p, hsa-miR-203a-3p, hsa-miR-200b-3p, hsa-miR-124-3p, hsa-miR-30c-5p, hsa-miR-192-5p, hsa-miR-483-5p, hsa-miR-361-5p, hsa-miR-590-3p, hsa-miR-181a-5p, hsa-miR-100-5p, hsa-miR-122-5p, hsa-miR-331-3p, hsa-miR-365a-3p, hsa-miR-96-5p, hsa-miR-186-5p, hsa-miR-34b-5p, hsa-miR-26b-5p, hsa-miR-455-3p, hsa-miR-342-3p, hsa-miR-484, hsa-miR-28-5p,
hsa-miR-423-3p, hsa-miR-7-5p, hsa-miR-27a-3p, hsa-miR-93-3p, hsa-miR-744-5p, hsa-miR-196b-5p, hsa-miR-504-5p, hsa-miR-215-5p, hsa-miR-205-5p, hsa-miR-31-5p, hsa-miR-320b, hsa-miR-424-5p, hsa-miR-21-5p, hsa-miR-125b-5p, hsa-miR-92b-3p, hsa-miR-182-5p, hsa-miR-335-5p, hsa-miR-199a-3p, hsa-miR-101-3p, hsa-miR-181b-5p, hsa-miR-16-5p, hsa-miR-34a-5p, hsa-miR-877-5p, hsa-miR-30a-5p, hsa-let-7b-5p,
hsa-miR-15b-5p, hsa-miR-769-5p, hsa-miR-22-3p, hsa-miR-103a-3p, hsa-miR-497-5p

microRNA set: WP666 Hypothetical Network for Drug Addiction
